Gene list: H3K27ac_ES-E14_mm9_1 (part 2 of 3)
Species: Mus musculus (genes given as human orthologs)
Database: Harmonizome dataset ENCODE Histone Modification Site Profiles
Set type: histone modification site profile
Association: gene-histone modification site profile associations by modification of histone near gene in cell line
Measurement: histone DNA-binding by ChIP-seq

Genes, continued:
PSMD12, ATP5ME, EHD1, CREBBP, GID4, THAP4, NSDHL, SNORD72, SCN1B, PHLDA2, LY75, BSCL2, JAGN1, SUCO, TYK2, ANAPC13, AOC2, PACS1, KNOP1, YDJC, TULP4, NCOA3, DSE, DYNC1LI2, PRRC1,
HMBOX1, TECPR2, PHACTR4, PRDX1, TTC28, RTN3, TP53BP2, RAB40C, LZTS2, GNB1L, EFCAB11, CHAF1B, SEPTIN10, PLPP1, PNRC2, SRBD1, CALR, PSMD11, AGK, SRGAP1, BABAM2, RELA, TUSC3, BOLA1, HTRA2,
EIPR1, MUL1, DPF2, CDC73, ATXN1L, NR2C1, PAK2, TMEM240, TSIX, DNAJB1, NEAT1, CASP2, SMURF1, FGFR1OP2, GINS4, NRBF2, HDAC2, NIPBL, HAT1, SNORA33, EIF3C, MRPL9, CYREN, ACOT8, FBXW7,
SZRD1, ACTG1, REEP1, YME1L1, CLASP2, IMP3, NXPE3, NTN5, MOCS3, CTNND1, L3HYPDH, DRC8, ATP5IF1, TMEM39B, OFD1, DNAJC2, SNRPG, MTCP1, YEATS4, SLC12A7, GPAT3, PCBP2, BZW1, PPM1B, ZNF202,
C11orf58, L3MBTL3, SFRP1, NLRC3, TXNL4B, TERF2, SEH1L, UBE2D3, GPS2, TERC, WSB2, ESRRA, BEND3, FNTA, MYBBP1A, USF1, PLEKHA3, SEPTIN11, DNAAF4, NEDD8, ACO1, KIFC2, CINP, TMEM39A, HSD17B7,
RRS1, PDCD6IP, DNAAF10, MED1, NIP7, TK1, CACNG7, TRAPPC5, ATP6V1G2, SLC61A1, HNRNPR, MRPL38, SMAD7, TPD52, LRRC75A, PSME2, FANCE, RPL28, LRFN4, ZNF7, STAT4, ATG13, HINT3, ATP5F1E, IFITM5,
DNAAF9, HMGB2, SNORD82, BCL10, AKR1E2, DUSP18, MOBP, DDX52, PGGT1B, DZIP1, NUMA1, SNF8, MARK1, PECR, REV3L, SNX27, SNX3, SDF4, FCGBP, MIPOL1, TRIM24, ANKLE2, LPAR1, CCDC25, RNMT,
TPPP3, IQGAP1, GFM2, GUCD1, RAD50, FGF11, EXOC6B, NUDT5, TNFAIP1, PPARD, ZSCAN10, MAGED1, EZR, DDX20, RPS6KA3, NDC80, ILF2, HRAS, STRADA, AP1G2, INTS3, HOOK3, USP53, SEM1, SLC29A1,
HS6ST1, SAMM50, ZBTB22, COQ3, TBC1D2, FUZ, DUSP6, AP5Z1, MMACHC, SNORD61, TSPYL2, RRM2, G3BP1, PGRMC2, HAUS6, ZFX, NDUFAF5, TIMELESS, RPL37A, MRPS2, C1QA, MYBL1, OPTN, PURB, ACAA1,
TMEM231, EFNB3, DDX17, CTBS, MED25, RASA2, UBE2M, POMP, ADI1, MRPL36, PAPOLG, CFAP418, FAM161B, ECPAS, TRAF3IP3, ITGA6, SHISAL2A, ATP1B3, SMYD4, FAM222B, RASSF7, MRPL58, AP2A2, STMN3, MGAT4B,
SRCIN1, WARS2, CYBA, CHIC1, HDHD2, USP45, DRAM2, H2BC9, PLEKHA2, HIPK2, PWP1, DPY19L1, GTF3C5, ZBTB45, TCF7L2, UBN1, THEMIS, NDUFB7, METTL25, H2AC21, DDHD2, HERC4, DACT3, SWSAP1, TTC33,
SPINDOC, PYGM, C2orf68, MTO1, CENPI, NUP58, U2AF1, KLHL15, SPG21, PSME3, AUH, LRP12, TSLIG3C, HAX1, H3C10, SLC25A20, SCO2, POLR2H, SDHD, TRAFD1, LAMP1, SERPINH1, EIF3I, TLR1, SLC22A12,
VPS13B, RAB30, SOX4, NFRKB, RBM22, ANKRD37, RECQL, MTA3, DIPK2A, ANXA7, POGLUT3, UBE2G2, KGD4, CNBD2, PRKCSH, NANOS3, ANKRD50, CTNNA3, ING1, UFD1, ERCC6, EIF4G2, CHM, OSER1, KIF2C,
TANK, POLR1G, SPC24, LGALS1, METTL8, LTO1, RCL1, ZCCHC8, TOMM22, QRSL1, LRRC58, UBXN1, TOMM40, TCN2, RPL21, HSPBP1, SPAG7, RXRB, MAGOH, ALDH4A1, ASB16, FBXO34, ADPRS, TNK2, SLC35E4,
TOP2B, NFATC4, PTPRVP, EML4, SNHG12, LRP6, ORC5, CHAMP1, EEF1AKMT3, KLHL28, EMSY, METTL15, RPS23, KCTD9, ORC6, ZNF253, ZNF563, FSCN1, MORC2, CBR3, PCMT1, ZBTB2, HYOU1, CDNF, BMPR2,
TBC1D25, MAFF, SNW1, ESF1, EVL, C2CD5, DBR1, HMGA2, RNF126, RABGEF1, EPB41L4A, NAPA, GALK2, SPICE1, MIR181C, BET1L, KIAA0586, COA8, RXYLT1, COA4, DDX27, BRCA2, SPOP, MAPK1, AKT1,
SLC15A4, POGLUT2, GSPT1, RPLP1, STK3, KCMF1, CDHR3, SET, DDX11, SDCCAG8, ARHGEF25, H2AC11, SLC24A5, HNRNPH3, KMT5C, DTYMK, ID3, CRADD, PMF1, NDUFV2, CCDC51, AP3M1, KAT14, ZNF558, PTPRS,
LOC101928991, SESN3, ABHD13, PWWP2A, CLDN3, RNF146, RBMS2, EDA2R, SERINC4, LYRM9, MIR25, GLI2, PRKCE, LSM6, FHIP1B, RDH10, PRAF2, XBP1, SLC2A3, KCND1, AQR, CRIPT, RTN4IP1, SH2D4B, UBR7,
CNNM3, DUSP13B, DNM1L, SVIP, CEBPD, DMAC2, MRPS9, RENBP, ARMCX2, SBNO2, MOB1B, PCYT2, RRBP1, KLF9, MKRN1, PACSIN3, EIF3G, SUMF2, ARSA, C19orf12, TAB1, IQCC, GTF2I, GALNT7, PPP4R3B,
ATF2, CAPN5, RPS10, ARHGEF16, PDE7A, PPM1A, REM2, ZDHHC24, MMP23B, POLK, SPRY2, TUBB2B, MAP4, MARK3, REX1BD, SAYSD1, PXMP2, TTC17, MZT1, GSTZ1, COX6A1, PPP6R1, MTMR12, KDM4B, MICALL1,
SNORD103C, ZMYM4, ARFIP1, FBXO17, MCRS1, CHRAC1, BCL2L2, ABCE1, TAFAZZIN, TEX261, PHRF1, LONRF1, AVL9, RARG, MCTS1, HBEGF, RRP15, USPL1, SYT14, TM9SF4, ANKRD12, MAP1B, RAB42, KLHL20, CMC2,
TCFL5, EIF1AX, PSMD1, TSEN34, MPIG6B, MYLK2, PRSS41, MDK, SERPING1, TINF2, FBRSL1, ALDH2, MIR5100, PDSS2, CHD4, PRRG4, CAP1, SRR, PHF7, NUP98, FAHD1, KIF23, ODC1, PGBD1, PREPL,
ZBTB17, PLXNB2, LEMD2, CDK10, ZDHHC17, RAB13, RFC4, TSLIG3A, GPR108, PARD6A, HERPUD2, CCDC90B, SNURF, CSDE1, ESPL1, STMN2, ZNF384, SLC25A53, TMEM144, ANKRA2, GNA11, TSPAN4, DTWD2, ADAMTS4, PTPN6,
ANP32E, CYP4F3, CFP, ZNF346, RSRC2, MMAB, ITGB1, GTPBP10, CYSLTR1, VCAN, TOP3B, ZNF726, CEP78, ERAS, SNAI3, MAPK3, SNORD49A, KNG1, DGCR2, LMLN, FBXO27, PRR12, CSE1L, ZNF280D, CLCN6,
H2AJ, SBDS, MANSC4, TBC1D9, YES1, ZFHX2, EEF1D, EPHA2, NADSYN1, GNAI3, HPS5, COBL, KDM5C, COMMD1, FAF2, SNORA3A, PSMB1, MRPL14, UTP20, NF1, SNX29, TLNRD1, RPL36, PIK3R1, GSTCD,
COX7B, ARPC5L, PHF8, DNAJC24, UBE2R2, RPS13, PRELID3B, IFNGR2, ZNF471, KBTBD4, DDB1, POLR2M, SHF, RMDN2, FUT9, TMEM209, LRRC1, MBD3, SLC2A1, SFXN5, ZMYM5, PRSS35, PPP1CA, PRMT6, RPS2,
ZFPL1, NFATC2IP, RNF214, TARS2, CCDC71, GNPNAT1, TRIB1, H2BP2, MAT2B, DDX1, STAU2, SAC3D1, GIPC3, GPR139, YTHDF2, RPL18A, SSR4, SLC68A1, SLC25A46, WDR7, NEK2, TRMT10A, LRCH4, RBM12, NASP,
SKA3, CABYR, GNL3, SNORD42B, PRPSAP2, SERPINB9, AUTS2, SCARNA17, XRCC3, KCNK5, FBXO36, NCOA4, NFATC3, CRIP2, AP4M1, HNRNPA2B1, CLDN9, GM2A, PSMC5, RFT1, MRM2, TRMT44, VTI1B, BLMH, ATP6V1B2,
NDFIP1, CEP95, KRT83, AAAS, TIPARP, BANP, IQCK, EIF4ENIF1, SENP2, MRPS15, SYVN1, PNKP, CYB5A, HERC1, AHSA2P, KRR1, SNORD68, ATP2B1, CNOT1, TSLIG3B, BCL2L12, VAMP4, INCENP, MIR93, OSGEPL1,
DAG1, EMG1, ANKRD55, HYAL1, DARS1, SERINC1, WDSUB1, GOLGA3, BCL7B, CIRSR, C1orf159, ROCK2, SLC41A1, CEP83, FAM216A, KDM2B, FAM193A, TNRC6C, COX6B1, METTL27, RNFT1, ELF1, TTC23, NOTCH3, SNORA2B,
FAM32A, SLC29A2, NODAL, CGGBP1, MAGI3, NFIB, IRGQ, RPL5, KLF8, DIABLO, CUX1, CLEC2D, TULP2, STRN, CDC37, RAB5C, PIP4K2C, MBTPS2, HM13, COG4, GNB2, CYB561A3, FERMT2, PIP5K1C, TENT4A,
INTS11, SDAD1, BRD7, TOMM5, GNL2, SNORA17B, RINL, TBC1D32, ADAMTS14, PDGFC, UCHL3, PDCL2, ATP6V1E1, GEN1, CATSPER2, HTT, HYPK, MRPL33, NEURL4, SPAG9, MB, MPZL3, HPS1, ARL4A, PPP2CA,
DCAF11, FAM169A, GRHL3, SMARCA4, MYADM, NUS1, ISY1, CNPY2, TPRN, CEP44, ARL6IP5, ZFP3, TBCB, IRF2BP2, C6orf120, FZD7, CDK19, TXNIP, GSTP1, SIDT2, ARHGDIB, ASTE1, SRSF5, MAEA, ANKRD16,
NOL9, TRMT10C, MPDU1, QTRT1, EIF4H, RBM15, EIF2A, EXT1, AP3M2, DUT, AFG2A, NEU3, FRG1, CAND1, GET1, AIFM1, TRPS1, PRPF19, EMC6, HMGCR, ACTR10, DMXL2, INA, NCAPH2, STKLD1,
GPAA1, FBXO30, SNORD110, FYCO1, PPA2, CLUH, ATF4, ACAP3, AFF4, MAP1S, INPP5A, THUMPD3, ZNF324, FIGN, SLAIN2, WASL, TMEM168, RAB11B, DNAJC13, GADD45G, EMILIN1, MIR32, FXYD6, NREP, DHX38,
RDH14, NCK1, CCNL2, LRRC61, CD63, SLC1A5, RHBDF2, SLC35A3, RPP38, CRAT, PBX3, SPTLC1, EDRF1, TMEM17, TBC1D15, SRP14, CFL1, BFAR, INTS12, SIKE1, NOL7, TSPAN17, SKIC8, KANSL2, ZNF175,
NUBP1, UACA, NEK1, MIOS, SNHG9, SMU1, E2F4, CLMN, CTTNBP2NL, NEURL1, RAB1A, CYP2R1, NDUFB8, COPS6, SAAL1, RAB5IF, ZRSR2P1, CARS1, TAGLN3, LIN28A, ATP1A1, MND1, MAPK11, ST3GAL4, QTGAL,
VPS37A, MBOAT7, SUSD2, RTN1, PRSS42P, PSMC4, RMI2, INTS5, RUNDC3A, LAMTOR2, TADA2A, MDP1, CPSF7, YWHAQ, FASTKD4, SENP3, CDC42SE2, USP5, PSMC3IP, FLVCR1, IDI1, ACLY, MTFP1, TIA1, PRPS2,
MRPL48, MRPL1, PTMA, ENDOV, CALCOCO1, XPC, SOCS6, NHERF1, VTI1A, COX10, RBFA, MTMR2, DCP1A, LY6G6E, B9D2, SEPHS2, GRB7, C6orf89, MRPS24, FLAD1, MACROH2A1, PPP1R3E, AMOTL2, TLE5, MARCKS,
PEX3, FAM120AOS, ZFP62, SIPA1L3, DHX34, AGRP, ACAP1, SIRT3, RB1CC1, LYRM2, GPR107, SAMD10, GOLGA7, MCAT, G2E3, NDUFB10, FNIP2, ARHGEF11, C1orf198, ZNF655, H4C9, STIMATE, CDC42SE1, POLE, ERGIC3,
PLA2G6, FBXO9, C19orf53, MALL, LCMT2, TMEM11, MVD, LRRC41, RMND5B, TFB1M, WASHC4, WDR75, UNKL, IPO11, UCHL5, CYCS, RELL1, WDFY2, CCDC73, CCNL1, PRELID1, MIR27A, DNASE1L1, CHCHD7, GTF2H5,
BUB1B, EXOSC8, ATG101, PGAP2, PHF12, WDR35, PNRC1, SPIDR, MYL4, GLA, PGP, MRPL57, PDS5B, PTMS, CCDC85A, ZDHHC21, FIP1L1, GTF3C4, CNN2, ATN1, HMBS, PRPF31, IFT25, CEP63, THAP12,
CD80, KDM3A, AVPI1, MIR718, NR1D1, RNF169, CCNB2, XAF1, PECAM1, KDM7A, GID8, SLC13A2, TMEM33, TJAP1, FLRT1, BAG3, CBY1, RANBP2, THBS2, ZC2HC1A, PROSER1, CCNH, OTUB1, HACE1, MAP1A,
PARP14, SCNM1, ARFGEF2, PTER, SALL4, UBE2I, UNC119B, PUS7L, ACOT13, TUT1, NHEJ1, ABCD1, CMC1, PCGF6, LGALSL, BET1, SUCLG2, TXNDC17, GCLC, HSPA9, PTPRG, SLC2A4, MRPL20, IGSF8, KRT17,
TVP23A, CCDC3, RABIF, ITPR1, MYO9B, COQ10A, ATP6V1D, GPX1, CDKN2AIP, DCUN1D3, PPAT, LRWD1, BMP8A, ZCCHC9, ZNF423, IGHMBP2, SPEN, COPRS, COPS7A, SPRYD4, CCDC138, PRRC2A, ARSG, RPLP0, COPG2,
NSMCE4A, SELENOW, RPS3A, TPCN2, NDUFS6, SLC25A15, NAA20, INTS6L, RBM4B, CTDSP2, SMIM24, ALG13, ARHGAP28, MVB12A, TLR2, HROB, FARS2, MCM3AP, HSPA13, CFAP45, MROH1, USP6NL, SMARCB1, GPT, SELENOT,
CCT6B, FUS, YPEL1, EXTL3, S100A10, ATP2A2, GTPBP6, HNRNPUL1, HECTD1, ERLEC1, FTL, FOXR2, GGA3, ARRDC2, CEP350, AGL, IFFO1, ARF6, DSCC1, CLCN3, GRIN2D, SNORD87, GANAB, NDUFAF8, MIR205,
SAT1, NDUFA10, HELZ, CCDC86, SLC7A3, RPS24, DHODH, ADISSP, SMARCD2, NCAPH, HTATSF1, LRPPRC, BLTP1, BAP1, BRAF, BOLA2, GSK3B, TUBA1B, NSUN6, CDKL5, RCC1L, EXOC3, SFT2D1, HPS3, PDPR,
PGK1, IL6ST, TM7SF3, APLP1, SMTNL2, METTL6, MNT, SPATA13, TPI1, CLSPN, HMOX1, E2F3, MYH9, CASD1, IMPA2, IRAK4, PCNA, MEPCE, EIF3A, SNORD42A, YIPF2, BACH1, SKIC2, NDUFS7, GMPPB,
IPO13, STK32C, IPO9, STAT2, P2RX3, HCCS, SUPV3L1, ZDHHC20, PLPP5, RAD9A, COX18, DPPA2, NUDT19, IPO7, ADIPOR1, CCDC59, UBTF, PDCD5, MC5R, RWDD1, COMMD5, CASP3, AMDHD2, ZSWIM9, KDM5A,
AMBRA1, SMC1A, ESCO2, ERAL1, PPP1R15A, GTPBP3, DPM2, APH1A, ELP5, PRIMPOL, ISOC2, LRPAP1, S1PR2, TRDMT1, MDC1, FOXO3, H2BC12, POLR3GL, EIF3K, SNORA74A, SMG8, PUSL1, ABI3, ZIC2, ZC3HC1,
SEC22A, TRAPPC6A, SUGT1, ANKRD52, PRORP, NDUFS8, BANF1, MSL1, USP7, PPIG, NLN, DUSP28, ACP2, SLC39A10, ZFP2, RBBP6, XPO7, ECHS1, MGAT1, CDK5R1, FMR1NB, SGTB, ELOVL1, EGLN1, SCRIB,
SLC19A2, CHMP5, MRPS17, FAM162A, SLC16A6, NR2F6, KLF10, ARK2N, ARMCX4, MTMR4, CNOT10, SNRPE, ING4, SLC12A6, BMERB1, YBEY, PEA15, RALY, MATN2, PTP4A1, DAXX, MED30, PSMA1, FBXO31, FLCN,
RNF170, PSMG4, TROAP, TMEM167A, OVCA2, ZNF777, GNAQ, DHRS7B, CCM2L, CREB1, MRPS10, GNAS-AS1, TMEM203, KATNBL1, ZRSR2, CDK17, WDR46, STXBP4, CTNNA1, CORT, PIF1, NIT2, SLC46A3, FAM171A2, D2HGDH,
DDX54, SLC37A1, HEATR6, PABIR2, ZNF740, DARS2, PRDM9, PPP2R5D, MYL6B, TTC7A, RCE1, RPL22L1, NGDN, MRPL22, DAB1, ETFA, XPR1, IK, WDR70, GNG3, HNF1A, MLLT1, CAMK2N2, PMS1, GOLGA5,
CAMSAP3, MAP3K3, CARM1, ORMDL2, DBI, TXLNA, EIF5A, ME2, FASTKD3, TMEM250, PSMG2, IFRD2, ATP5F1B, ERGIC2, TNRC6A, SEC22C, CALU, KCNQ1OT1, PIGU, PFN1, DNAJC8, GADD45A, FAM168B, MAP3K1, C17orf100,
LXN, MAP2K2, PPP4R2, RPS9, ARGLU1, SPNS1, GTF2IRD2, HARS2, IGSF9, ASXL2, TLCD1, GABPB1, GPS1, TFAM, SLC38A4, UGGT1, PRKRIP1, IMPDH2, CFAP57, KIAA0232, CSTPP1, RANGAP1, MSI2, RAP1B, HRH4,
HIGD1A, DCAF4, RNF32, PIK3R4, PSMC3, RPS29, SNX12, WNT8A, BLVRA, CASTOR1, CCL25, ATXN7L2, TBKBP1, MAP3K9, CUL5, CKLF, FLOT1, AMD1P2, PPP2CB, VMAC, WDR33, TARDBP, NLK, CEP19, SRPRA,
PARP3, CISD2, TMEM127, PPIL4, PKN2, RNF182, PCK2, STAU1, NRTN, PRAMEF8, E2F7, TMF1, SPG7, TGS1, DUSP11, ZNF526, SENP8, ORAI3, PUM1, MRPL2, MCCC1, GLO1, RNF216, PFDN5, LSM14A,
CLDN15, CPEB3, PSTPIP1, RNF223, CR1L, PLTP, MLX, ARL15, TMEM185B, ARMH1, CDIP1, PSMD13, RNGTT, GET3, OGFOD1, HNRNPUL2, CMKLR2, TMEM192, DHX36, RUNDC1, THUMPD1, IL3RA, NDUFA2, HEXIM1, MYO18A,
MAP3K12, SPARC, NME2, SRP19, MEF2A, MIR330, TCTN2, CERT1, EMC8, RPL29, WDR53, SLC12A2, MICOS13, NKAIN4, DPY19L4, RIN1, UBXN4, CSF2RA, PRCC, RIDA, CUTC, TJP2, DHX8, CDCA3, KCTD3,
OGFR, CIBAR2, CMTM7, FECH, MPV17L2, ARHGEF12, DNAJC5, PARP2, QPCTL, TUG1, TCERG1, WRN, BTBD19, NANOG, SALL1, ZNF263, DLGAP5, PRMT2IP, UPP1, CCDC97, PAFAH1B2, DBP, B4GALT3, ZFTRAF1, P3H4,
EIF3H, FTSJ1, GALC, FXR1, C9orf85, EIF3D, SAMD1, NOXO1, SND1, FAM107B, PAFAH1B3, TAF4, ADD1, SLC25A51, WDR74, UCHL1, SIRAL1, UBR2, TRAM1, SFPQ, PRDM2, LYSET, ZSCAN25, RPL10A, CAPZB,
LARGE2, ANAPC5, SFMBT2, CSNK1G1, ZP3, RCAN3, PAXX, SLC25A10, PIGG, SCARNA2, POLE3, SMIM8, C20orf173, SCAMP5, L3MBTL2, GARIN5A, NUCKS1, C1orf50, POGLUT1, QKI, SIPA1L1, DYRK1B, SNORD45C, SLC4A2, TMX3,
TBCK, CSTF2, LANCL2, PSMB5, TMED2, STAG2, ABI1, MYO1D, RFX5, DR1, IGFLR1, RUMY1, PEX2, HSBP1, FBXO42, PPHLN1, SEC24B, MSH6, TCEANC2, MTMR9, SRSF2, ZCCHC24, PSMB6, C4orf36, ITFG1,
ABCC4, AGFG1, FAM193B, ZNF184, UBE2C, MTHFSD, IFITM1, SSMEM1, VEGFA, PLA2G4E, ICE2, GPATCH2, MIR142, NME1, ZYG11B, COX16, ZNF519, CRTC2, NUP188, SMC2, EFHD2, METTL22, DLAT, DAP3, PABPC4,
EAPP, SLC30A1, EXOSC6, CUL7, LONP1, RAB25, HARS1, TMPPE, STARD4, TRNT1, DYNC1H1, AFTPH, GMPS, USP49, ZNF18, RRAS2, BSG, SLC25A1, PRKCI, SAPCD1, PROCA1, GNAS, LIPE, JKAMP, CITED2,
TXN2, CHCHD1, TRAF4, PGAP3, CTSA, CNPY4, HK2, USHBP1, ACTR8, NOL12, NUDT21, MREG, FOXK2, USP46, TRAF7, DYNLRB1, RPS12, TSSC4, IST1, CLCN4, UBA6, GPR4, CEP68, MAGEB16, ELOC,
PCCB, PTDSS2, CLDN12, FAF1, C3orf38, ITPK1, RTF2, PRSS8, NMT1, C4orf46, FOXD3, TMEM82, H6PD, SNORD73A, APOC1, FBXL14, XPNPEP1, SH3GL2, LOC81691, USP1, ACVR2A, SOS1, TMEM217, CCNQP1, PLXNB3,
ATAD2, NFYB, CHMP4C, DEDD2, PHF21B, COX11, ZC3H3, FIZ1, MS4A10, ABHD17A, ZNF322, STAM, GRHPR, RAB2A, DPP8, OAS1, MLF2, UXS1, USB1, AARD, NACC1, SMDT1, NDUFA13, DIMT1, MCMBP,
LAMC1, CIPC, KIF24, BCAS3, ATOX1, HIBADH, ANGPT4, ZNF507, FOXH1, RASSF9, MAPRE1, R3HDM1, HADHA, NKIRAS1, PI4K2B, DYM, CANX, SEC61A1, SELENOK, ZNF784, ZCCHC3, RNF8, DIS3, SLC27A2, H2AC13,
IFNAR1, MMP3, ARV1, MDM4, EXOSC2, ANG, ARHGEF2, RPL37, DMAC2L, HLA-A, XPO1, TMEM204, IFT74, MLLT10, PRMT3, ZNF275, KLHDC8B, MED12, NAMPT, CEP72, POLR1HASP, SNORA81, CTPS2, NUDT1, FAM117A,
EIF4A2, RFXANK, ABHD8, LETM1, LIMA1, MORN2, NELFE, SUPT3H, ENTR1, BRD8, NIPSNAP1, SEPHS1, TESK2, METAP1D, GTPBP8, PFKFB4, CA2, C1orf174, PRPF4, LRRC49, UFC1, TTF2, CTSD, SEC24A, SURF6,
DPP3, TRPM7, DBNL, LARS1, GPCPD1, HSPA14, ALPL, STK35, FYN, KANSL3, TRMT6, IGLL1, PSENEN, NUP62CL, TBC1D8, INO80C, RNF115, TENT2, NUDCD1, FOXN2, TMEM164, PRMT1, ATP5PF, PHKA2, ESCO1,
SNORA69, DCLRE1A, PPP1R21, EME1, CNTROB, COX15, CFAP210, MSTO1, ZMAT2, CC2D1B, DPPA4, ANKRD33B, TIMM17B, STK40, NBR1, LMF2, TMEM135, CC2D1A, MTNAP1, GNPAT, STRA8, DSTN, ATRX, DCLRE1B, BIVM,
BRD4, PCMTD1, TUSC1, TRIM56, GGNBP2, TFPI, SOX11, KCNH2, SYNCRIP, SERTAD3, NKIRAS2, MMGT1, AKAP12, TET2, MAZ, TMEM97, RMP64, TEX10, EXOC6, BUD31, SMC6, HNRNPM, PDE6D, HNRNPDL, ZNF451,
SEPTIN2, PINK1, MRPL40, ATG5, ZKSCAN1, MYG1, CTNNB1, FBXW4, MED16, GUK1, GATD1, MED22, TOMM40L, TOR1AIP2, PRR11, SNX5, TMEM126A, HAPSTR1, C1orf54, LSMEM1, YIPF4, SLC31A1, DDX42, GDI1, BCL9,
CRB3, ATG10, RALGPS1, SHROOM4, RPL32, CTSB, DENND2B, BLOC1S1, MEX3A, PYROXD1, NPRL3, PCID2, VKORC1L1, ELOVL6, TMEM123, BRMS1L, UQCC4, H2AC7, RANGRF, TSC1, ANAPC1, SRP68, ANXA6, SLC25A12, ZNF143,
HLA-DMA, VDAC2, HYAL3, GABARAPL2, PIP4K2B, NIPAL3, SLC71A2, IL4I1, CXorf38, COMMD6, PDPK1, RIPPLY1, BID, ETS2, RBM18, JUN, SWI5, BRF1, SFXN2, LRRFIP2, FHIP2B, LAMTOR3, SFXN1, SCP2, HIRA,
MYOF, LRP1, MCM4, PSME3IP1, DIAPH1, MRPS6, PGLS, PCYOX1, MAP1LC3B, MFSD12, ELF4, SUGP1, VAPA, RCBTB2, EIF4EBP1, GPR137, SIN3A, SPECC1L, RNF4, NYNRIN, APBB2, CEPT1, CENPV, KDM6B, PIH1D2,
MTFR1, C1GALT1, SNHG3, SHKBP1, CHORDC1, STAT3, CNBP, SNORD100, FHL1, SARS1, AGO3, SNX15, HAUS2, COX6B2, ALG3, MIR19A, TXNDC9, SPATA17, WIPI2, ANO8, MRPL42, PQBP1, PCIF1, EFCAB7, BKGD,
H1-3, DYNC1I2, KATNB1, ATP6AP1, VRK3, ITGB3BP, SOCS4, TM9SF1, UNC13A, UTP14C, VPS36, C1GALT1C1, KLC2, LSM12, UBE2T, TTI2, YJU2, OGDH, FGD1, WDR44, OARD1, ZBTB7B, RERE, AMD1, DSCR8,
PRDX4, MAGI1, FBXL3, TCF19, CDKN1A, NUDCD3, OTULIN, PARD3, ING5, PLA2G12A, SYNE4, USP10, LEO1, SLC35A5, CWC27, C8orf76, HNRNPH1, RPS4X, MED13, EVA1B, EXOSC10, ANKRD42, IER5L, TKT, TMEM125,
ATG14, OR10S1, NAA10, CCDC148, NUP133, RNPEP, PPIL1, ZIC3, COX4I1, G3BP2, SSBP1, FKBP1A, FAM76B, UTP6, MIR762, THEM4, MCPH1, HACD2, PAN3, SNORD19, ODAD3, APAF1, CDC5L, WDR48, INTS15,
TMTC3, C1orf52, NECAP2, SNCG, PWP2, MMAA, CLDN25, NCOA2, ARSK, DNPH1, CIP2A, MRRF, HYLS1, ARHGAP27, HERPUD1, OAZ2, WDR45B, TRIM6-TRIM34, TOP3A, GNG5, KDM4D, DCUN1D1, SEC23A, MCM5, RPTOR,
MRPL10, UBE2Z, NUTF2, TOP1MT, PUS1, POLR2F, SYMPK, CIB1, UBE2D2, MIR423, TMEM109, SMC4, LYRM1, LIG1, NUDT2, ABHD17B, LRP2, PBXIP1, DYNC2I2, PHF6, URB1, NUP205, PFDN1, COQ4, SLC39A4,
THAP1, MTTP, RAD54B, ZNF180, RICTOR, XRN2, LUZP1, QARS, TMEM208, SNHG5, B3GNT5, SH3GLB1, CTXN1, THUMPD2, THADA, SOX13, CPT1B, ZDHHC18, TMEM147, ATRN, PRRC2B, SWAP70, EXOC5, PALM2AKAP2, B4GALNT3,
TMEM220, C19orf81, TRIM54, PYURF, EIF2S2, SLC39A14, RBM34, SIRT6, GOT1, TMEM106C, NDUFA7, RTF1, PLCB3, TTC8, LRRC47, DYSF, H3C4, AFF1, ATP13A3, MIR22, POU5F1, GTF3C2, SCYL3, UQCR11, ANLN,
SLC49A4, PHAF1, TSSK6, AFMID, ILK, DANCR, EPHX1, FAM20B, ZBTB21, PRPF40A, CSNK1G3, CCDC124, NR1H2, MYL6, GMFG, C10orf62, RBM25, GLIS2, PPP2R5C, ELP6, SLC25A43, RPL26, SPTBN4, NIPAL2, PTPN4,
MIR484, DDX3X, SMCR8, CLN3, NME8, FAM114A2, TTC9C, NUP62, DET1, CHTF18, YLPM1, ASCC1, SNORD15A, THBD, GATAD1, CCDC160, IER3, MIR17HG, PRKAR1A, ZC3H6, TRMT11, CDC27, PTPRCAP, BEND5, MAPK8,
TMEM238, ELL2, ZNF473, FUNDC2, NMNAT1, KLHL34, ARMC10, SP2, TSPYL1, KIF13A, DPH7, TCF3, E2F8, CANT1, CDKN1B, VPS26A, BAZ2A, DERL2, TALDO1, ARIH1, TAS1R1, SNORA65, VPS29, PPM1D, NSMCE2,
FBXW11, TNPO1, KHSRP, LRRC46, CEP15, UBE2L3, MRE11, CDK5, UBP1, EDC4, NEDD4, KCTD2, RNF157, KLC3, SLC9D1, ATAD5, UBE2V1, DCTN5, STX12, ACSBG2, CTPS1, CDK5RAP1, CENPF, CCDC120, TMEM161B,
SCAMP3, RBM15B, SDF2, CWC25, EEF1G, SBF2, TRIM6, PXYLP1, AP5S1, DDX21, CEBPG, EMC4, IRS2, MOB1A, PADI3, PPFIBP2, CNOT2, POLDIP2, PSMA7, MVP, PSMB7, ZNF385A, BBS4, ZEB1, PIEZO1,
MTIF3, HMMR, POLR3A, KIF1B, USP19, TRAPPC2, BIK, MNAT1, MTIF2, TMBIM1, PML, B3GAT3, MITD1, PDCD11, RIMBP2, UBE2N, CCNB1, PANK3, RBIS, DVL2, POLR3F, TENM4, PPP1CB, LSM3, HINT1,
RABL3, PIGX, ATG12, ZFR2, SOCS2, CERCAM, DNASE2, DHX40, GEMIN5, SLC38A6, ASXL3, H3C6, CFAP100, MTREX, BTBD7, SQSTM1, PPDPF, STX4, TTC3, RHBDF1, SFT2D3, TSC22D1, TNFSF9, PARK7, GHITM,
EMC10, LBR, SNHG8, LDHA, NUDT4, POMK, DTX2, AP1M1, PCNX1, SPOUT1, OR51I2, PIGV, ANGPTL6, HSPG2, MED17, PPP4C, YIPF5, GOLT1B, LYRM4, TMCO1, SLC7A11, BTBD2, EWSR1, MMS22L, UBXN2A,
NOVA1, CALM3, CSNK1G2, NXPH3, VPS54, RPAP1, TFAP2C, RPS21, PKP4, KPNA2, PUS7, NUP153, RPUSD2, MORF4L2, PATL1, GCN1, NIBAN1, MPND, CAMSAP1, ADAT2, GAPDH, CRK, MIR302C, TM9SF3, AARS2,
DUSP16, DDAH2, BARD1, NUMB, PHKG2, KDM5B, LTAP1, RPS27A, YJU2B, NDUFS1, KIF20B, SNRNP35, KIF22, PPRC1, TMEM53, WNK4, TRIM13, GDF9, RPE, METTL1, ANKH, KLF16, CCDC91, SS18L1, EXO1,
PRKD2, FGFR1, NUB1, CACNA1A, DNASE1, CATSPERD, DNAAF19, MKKS, C18orf54, AASDHPPT, DHX9, TMEM106B, PRMT7, SRSF10, CDK13, MYL12B, YAE1, MECP2, ACOT7, TNFSF12, OSTC, PGLYRP4, IPO5, CCNB1IP1, CISD3,
COIL, PPP2R1B, PPCS, WDFY3, TMSB10, MKRN3, PLXDC2, NXT2, INTS8, ACO2, TNFRSF10B, THOC3, SEPTIN14, RPL13, LMO7, ASAP3, UBE2Q1, TMEM87B, RHBDD3, TIGD5, RWDD2B, SMARCA5, ADSS2, RELB, CMTM6,
MRPL18, H4C2, EPHB4, LYAR, EID2B, NDE1, GJB3, RPL23, ADNP2, MIR1199, ATP5F1D, PTEN, ACADM, ATF7IP2, FBXO8, PLOD3, PEX5, DNAJB9, SMPD5, UTP15, TAF9, KLHL8, CLYBL, OXR1, ANAPC4,
CFAP119, KCNU1, C2orf42, RFC5, CHD1L, ADNP, RHEB, MSH3, KLHL2, SULF2, DDX55, MRPL49, DSN1, TGIF2, RBFOX2, NUDT9, GTF2H2, RAB4B, PUS10, TOR1A, RLBP1, VDAC1, HSPBAP1, ACTR3, GIGYF2,
PTRH2, SPIN4, RFWD3, AAMP, TSR3, ZBTB6, SKI, LARS2, GRK6, HNRNPA1, TXNL4A, MYO5A, RFC3, DHX30, STK38, IFT52, TMEM191C, EPPK1, MOAP1, UBAP2L, PHF10, NOP53, TJP1, H4C6, FADS2,
MUS81, VPS37C, GSTM2, GABARAP, ATP11C, MED11, PNPLA8, SLC75A1, SPTB, KLF13, ACIN1, DCAKD, PAWR, PDIA6, ALG8, LIMD2, DDX56, RNF130, TMEM38A, HIPK3, USF3, ZDHHC15, BABAM1, FASTK, GOLGA1,
UQCRH, APTX, BCAS2, CHAF1A, MASP2, CYTH2, ABCC10, TCP1, LRTOMT, SURF2, ALG10B, CCNC, TRERF1, BTBD9, RBMX, TSLIG1, SLC9A5, UHRF1, DCP2, MED14, PRPF39, DNA2, SEC61B, ZNF878, PPCDC
